Organism: Candidozyma auris
Source: Gene Ontology annotations
Aspect: molecular function
Evidence codes: IEA electronic annotation

Genes annotated directly: enables, IEA (11):
CJI97_002145, CJI97_002329, CJI97_002355, CJI97_002486, CJI97_002932, CJI97_003227, CJI97_003531, CJI97_003739, CJI97_004363, CJI97_005474, CJI97_005597

GO term: DNA-directed DNA polymerase activity
Catalysis of the reaction: deoxynucleoside triphosphate + DNA(n) = diphosphate + DNA(n+1); DNA-template-directed extension of the 3'-end of a DNA strand by one nucleotide at a time.
Identifier: GO:0003887
Parent terms: is a DNA polymerase activity
